Organism: Homo sapiens
Source: Enrichr library Rummagene signatures
Set type: gene sets mined from supplementary tables of open-access papers
Resource: https://rummagene.com/

Labelled down (885):
ABCA12, ABCC3, ACKR4, ACO1, ACOD1, ACOX2, ACSF2, ACSL1, ACSS1, ACVRL1, ADAMTS12, ADAP1, ADAP2, ADGRG1, ADGRL2, ADM, AEBP1, AFAP1L2, AGAP3, AGR2, AGRN, AHNAK, AIF1L, AIFM2, ALOX5AP,
ALPK1, ALS2CL, AMOTL1, AMOTL2, ANG, ANKRD9, ANKS6, ANO1, ANO5, ANO6, ANXA1, ANXA5, ANXA7, AOAH, AP1S3, APBB2, ARAP2, ARAP3, ARF4, ARHGAP12, ARHGAP31, ARHGAP42, ARHGAP8, ARHGEF10L, ARHGEF17,
ARID5A, ARID5B, ARL11, ARL4C, ARRDC1, ARRDC2, ARSB, ARSI, ARSJ, ART1, AS3MT, ASAP3, ASS1, ATF3, ATP2C2, ATP6V0C, ATP6V1C2, ATP7A, ATP8A1, ATP8B1, AUTS2, B2M, B3GNT5, B3GNT7, B3GNT9,
B4GALNT4, BAAT, BACH1, BAG3, BAIAP2, BAIAP2L1, BANK1, BARX1, BCAP29, BCAR1, BCL2, BCL2L14, BCL2L15, BCO1, BIRC2, BMP2, BMP7, BRD2, C1QA, C1QB, C1S, C3AR1, CADM1, CALCOCO2, CALHM2,
CALHM6, CALML3, CAMK1D, CAMK1G, CAPN2, CARD9, CASZ1, CCL1, CCL19, CCL4, CCL4L1, CCL4L2, CCN1, CCN2, CCR2, CCR7, CD226, CD244, CD274, CD28, CD300A, CD3D, CD3E, CD4, CD40LG,
CD5, CD86, CD8A, CD93, CDC42EP3, CDC42EP4, CDCP1, CDH1, CDH11, CDH13, CDH2, CDH3, CDKL2, CDKN1A, CEBPB, CEMIP2, CERS1, CERT1, CFAP263, CH25H, CHD7, CHKA, CHN2, CISH, CKB,
CLCN7, CLDN1, CLIC3, CLMP, CMPK2, CMTR1, CNOT12, CNP, COBL, COBLL1, COL16A1, COL18A1, COL6A1, COL6A2, COL6A3, COL7A1, COL9A3, CPEB2, CPEB4, CPM, CR1, CR1L, CREB3L1, CRLF1, CRTAP,
CSF1, CSF3R, CST7, CSTA, CTLA4, CTSB, CTSC, CTSD, CTSK, CTSL, CTSS, CTSV, CTTN, CWH43, CX3CL1, CXCL12, CYB561, CYBRD1, CYGB, CYP26B1, CYP27A1, CYP4V2, CYP7B1, CYSLTR2, CYTIP,
DACT1, DAG1, DALRD3, DEPDC7, DES, DGLUCY, DHX58, DLL1, DLL4, DNAJB4, DNAJC13, DNASE1L3, DNMT3A, DPP4, DRAM1, DSE, DTX3L, DUSP1, DUSP14, DUSP15, DUSP5, DUSP6, DUSP8, DYSF, EBP,
EDN2, EDNRA, EFHD1, EGFL6, EGFL7, EHD4, EIF2AK2, EIF4E3, ELF3, ELF5, EMID1, EMP1, ENC1, ENDOD1, ENDOV, ENG, ENPP3, ENTPD2, ENTPD8, EPB41L3, EPCAM, EPHA1, EPHA4, EPHB1, EPHB3,
EPHX2, EPS8, EPSTI1, ERAP1, ERBB2, ESAM, ETV4, ETV6, EVA1B, EXOC3L4, F2RL2, F3, FA2H, FABP3, FADS2, FAM149A, FAM20C, FAM3B, FAM3C, FAM3D, FARP1, FAT1, FAT2, FCRL2, FERMT1,
FES, FGF10, FGF7, FGFBP1, FGFR1, FGFR3, FGL2, FKBP9, FLNB, FLT1, FMR1NB, FNDC3B, FOS, FOSL2, FOXE3, FOXRED2, FRMD4B, FRMD6, FSCN1, FTH1, FYB1, FZD2, FZD7, GAB1, GADD45B,
GAL3ST2, GALNT16, GASK1B, GATA3, GCH1, GDA, GEM, GGT5, GJA1, GJB6, GLRX, GOLPH3L, GPR132, GPR183, GPRC5C, GPRIN3, GPX2, GPX8, GRB7, GREM1, GRTP1, GSTA1, GSTA2, GSTA3, GSTA5,
GUCA2B, GYPC, GZMA, GZMM, HAS2, HBE1, HBEGF, HEBP1, HELB, HELZ2, HEYL, HIF1A, HIPK2, HK2, HNF1A, HOMER3, HOXC10, HOXD8, HOXD9, HPCAL1, HPSE, HPX, HS1BP3, HS3ST1, HS6ST1,
HSBP1L1, HSPA4, HSPA5, HSPB1, HSPB8, HTRA3, ICOS, IFI27, IFI27L1, IFI27L2, IFI35, IFIH1, IFITM2, IFITM3, IFITM5, IFT46, IGDCC3, IGF2BP2, IGFBP4, IGLL1, IGLL5, IGSF1, IKBKE, IKZF2, IL13RA1,
IL13RA2, IL15, IL17RE, IL18, IL18R1, IL1R2, IL1RAP, IL20RA, IL22RA1, IL33R, IL4I1, IL7, IL7R, INF2, INHBA, IPCEF1, IQCJ-SCHIP1, IRF1, IRF6, ITGB3, ITGB4, ITGB5, ITK, JAG1, JCHAIN,
JDP2, JPH3, JUN, KAZN, KCNJ2, KCNJ5, KCTD21, KIAA1217, KIAA1549, KIRREL1, KLF12, KLF4, KLF5, KLHL18, KRT19, KRT4, KRT8, KRT80, LAG3, LAMA3, LAMB3, LAMC2, LAMP1, LAMP5, LBP,
LCK, LCP2, LDHA, LDLRAD3, LGALS1, LGALS3, LIMA1, LIPA, LIPG, LMO2, LMO4, LMO7, LPAR1, LRRC15, LRRC32, LRRC75A, LRRN4, LY6E, LY75, LY75-CD302, LY86, LY96, LYG2, MADCAM1, MAF,
MAFF, MAML2, MAOA, MAOB, MAP3K6, MAP3K8, MAPK11, MAPK12, MARCHF1, MARCO, MAST3, MCF2L, MECOM, MECR, MELTF, MFGE8, MGLL, MGST1, MGST2, MICALL2, MID1, MINDY3, MIPOL1, MITD1, MLLT6,
MMP28, MMP7, MOCS1, MORN5, MOV10, MPEG1, MPP4, MPP7, MRC2, MS4A15, MSC, MSLN, MSMB, MSRB3, MST1, MST1L, MSX1, MSX2, MT4, MTSS2, MTURN, MUC13, MUC16, MUSTN1, MXI1,
MXRA7, MYCT1, MYD88, MYL9, MYLK, MYO1B, MYO1C, MYO1D, MYO1F, MYOF, NAAA, NACC2, NAMPT, NANOS1, NARF, NBEAL2, NBN, NCF2, NDNF, NDRG1, NET1, NEURL1, NEURL1B, NFAM1, NFATC2,
NFE2L2, NFKBIZ, NHS, NIBAN2, NID2, NINJ1, NIPAL1, NLRC5, NMI, NMNAT3, NOD1, NOX1, NPC2, NPDC1, NPNT, NPR2, NR2F1, NR2F2, NR4A2, NR4A3, NRP1, NT5C3B, NTNG2, OCLN, ODAD4,
OGFR, OLFML1, OLFML3, OSBPL1A, OSBPL5, OSMR, OTUD1, OTUD4, P2RX5, P2RX7, PARP12, PARP8, PARP9, PARVB, PATJ, PCP4, PCSK1, PCYOX1, PDE4B, PDE7B, PDGFD, PDGFRA, PDGFRB, PDPN, PEAR1,
PERP, PGF, PHACTR2, PHACTR3, PHF11, PHLDA2, PIEZO1, PIM3, PINLYP, PKP1, PKP3, PLA2G4A, PLA2G5, PLA2G6, PLA2R1, PLAC8, PLAGL1, PLAU, PLCD1, PLCG1, PLD1, PLD3, PLEKHA6, PLEKHA7, PLEKHG1,
PLEKHM2, PLK2, PLOD1, PLOD2, PLPP1, PLPP2, PLPP3, PLPP7, PLVAP, PMP22, PODXL, POFUT3, PPDPF, PPEF2, PPL, PRELP, PRICKLE1, PRR5, PRRX2, PSAP, PSD3, PSTPIP1, PSTPIP2, PTAFR, PTBP3,
PTGDS, PTGER2, PTGER4, PTGES, PTGFRN, PTX3, PXK, RAB20, RAB7B, RAI1, RAI2, RARB, RASEF, RASGEF1B, RASL11A, RASSF8, RBM43, RBM47, RBMS1, RBPMS, RBPMS2, RERG, RFLNA, RFLNB, RFTN2,
RGS18, RGS2, RHOC, RHOJ, RHOV, RIN3, RIPK2, RNASET2, RND3, RNF19B, RNF208, RNF213, RNF24, ROS1, RPS6KA2, RRAGD, RRBP1, RSAD2, RTN4RL2, RUNX2, RXRA, S100A10, S100A11, S100A16, S100A4,
SACK1H, SALL3, SAMHD1, SARAF, SARDH, SAT1, SATB1, SCARA3, SCARF1, SCEL, SCG2, SDC4, SEC24D, SELE, SELP, SEMA3B, SEMA3C, SEMA4G, SEMA5B, SEMA6D, SERINC2, SERPINB1, SERPINB2, SERPINE2, SERPING1,
SFN, SGK1, SGSH, SH2D1A, SH2D1B, SH2D4A, SHE, SHH, SHISA5, SHROOM4, SHTN1, SIDT1, SIGLEC1, SIGLEC24P, SIGLECL1, SKAP1, SLC12A9, SLC16A2, SLC1A6, SLC22A3, SLC25A47, SLC26A11, SLC2A6, SLC2A9, SLC44A2,
SLC44A3, SLC46A2, SLC49A3, SLC66A1, SLC8B1, SLC9A1, SLCO2A1, SLITRK2, SMAD6, SMPD1, SNAI2, SNED1, SNX10, SNX22, SNX24, SNX7, SOCS3, SOWAHC, SOX18, SPDEF, SPHK1, SPINT1, SPIRE2, SPRED1, SPRY3,
SPSB4, SQSTM1, ST14, ST3GAL4, ST8SIA4, STAB1, STARD3NL, STARD8, STAT1, STAT2, STAT4, STBD1, STEAP3, STEAP4, STING1, STOM, STOML1, STON2, STRA6, STXBP6, STYK1, SULT1B1, SULT1E1, SUSD1, SUSD3,
SYNPO, SYTL3, TAAR1, TAGLN, TAP1, TAP2, TAPBP, TAPBPL, TBX2, TBX3, TBXAS1, TC2N, TCIM, TCIRG1, TENT5A, TFEC, TFPI, TFPI2, TGFA, TGFB2, TGFBI, TGM2, TGM4, THBS1, THEMIS2,
THY1, TIFA, TIMP4, TIRAP, TJP2, TLR3, TLR4, TM4SF19, TMBIM1, TMCC3, TMED3, TMEM100, TMEM119, TMEM132A, TMEM150A, TMEM150C, TMEM204, TMEM268, TMEM52, TMPRSS13, TMPRSS2, TMPRSS4, TMTC2, TNC, TNFAIP2,
TNFRSF11A, TNFRSF11B, TNFRSF19, TNFRSF1A, TNFRSF1B, TNFRSF25, TNFRSF4, TNIK, TNIP3, TNK2, TNRC18, TNS4, TOR4A, TRAF3IP2, TRAFD1, TRANK1, TRAT1, TRIM25, TRIM35, TRIM47, TRPA1, TRPS1, TRPV2, TSHZ2, TSKU,
TTLL7, TTLL9, TTYH2, TUBB3, TUBB6, TUFT1, TXK, UBASH3A, UBIAD1, VASN, VCAM1, VDAC1, VEGFA, VILL, VNN1, VSIG4, VSIR, VTCN1, VWA1, WDFY2, WDFY3, WDR86, WFDC1, YAP1, ZAP70,
ZBTB20, ZC3HAV1, ZDHHC20, ZDHHC4, ZFPM1, ZNF521, ZNF750, ZNFX1, ZP1, ZSWIM5

Set: PMC6293626-12864 2018 5333 MOESM5 ESM.xlsx-Table S3 SDEGs-down-Associated Gene Name
Study: PMC6293626
